Organism: Homo sapiens
Source: Harmonizome dataset GWASdb SNP-Phenotype Associations
Set type: phenotype
Association: gene-phenotype associations by manual GWAS curation
Measurement: genetic association by data aggregation from genome-wide association and other genetic association studies

Genes (283):
NOD2, IL23R, IL33R, CCHCR1, ATG16L1, CARD9, IL18RAP, SLC9A4, IL18R1, ZMIZ1, SNX20, TNFSF15, PUS10, MST1, APEH, NKX2-3, SLC9A2, UBE2L3, SBNO2, OTUD3, LACC1, CARINH, FCGR2A, BSN, INAVA,
IL1R1, RTEL1, SMAD3, GPR65, CCNY, BTNL2, IL36R, NR5A2, SEMA6A, GNA12, KSR1, SP140, PLCL1, IFNGR2, PTPN2, FUT2, DENND1B, STAT3, ZGPAT, AMT, THADA, LOC285626, SCAMP3, CEP43, TYK2,
IL10, MAML2, GSDMB, BANK1, ATG16L2, NFKB1, TTL, ANKRD55, DAP, RNASET2, CLN3, TMEM258, CACNA2D1, GCKR, LSP1, ERAP2, PPP5C, RSPO3, TNFSF8, KIF21B, DNMT3A, CDKAL1, ITLN1, PTGIR, GPR35,
IL2RA, TAP1, JAZF1, PARK7, CPEB4, BACH2, SLC22A23, PER3, ZNF365, ELF1, TEX9, MLN, SFMBT1, NKD1, SLAIN2, DSCAM, TCF4, SKAP2, ZFP90, CAVIN1, CYLD, DAG1, IL7R, IL17REL, JAK2,
TCTA, NRAD1, OSBPL3, C1orf141, SLC22A4, HLA-DQB1, NOTCH1, LYRM4, RHOA, FCHSD2, NICN1, IL26, BCAS3, CD244, PSORS1C3, ADAD1, GRK5, TSBP1, USP4, PAK6, SLC35D1, HDAC9, LOC285484, NELL1, CIITA,
ITGA9, BSN-DT, HLA-DOB, DNAI4, CDC42SE2, WDR27, CAMK2G, LDLRAD3, IL3, MYH16, CARD8, SATB2, RAPGEF5, TAB1, TMEM47, MIER1, RAPGEF6, IQCB1, ACSL6, ZDHHC23, LAMB1, ZBTB16, F11, CAPZB, CCDC169,
GPSM3, LOC728637, RUNX3, HCN1, CIBAR2, ANKRD44, ZNF664-FAM101A, TRAIP, CCDC38, FOS, CAMKV, RALGDS, IP6K1, AKAP13, NCF4, SUGT1P3, PRIM2, FNIP1, ZFPM2, TTC6, CACNA1C, NEDD4L, BATF, IL1R2, BRD2,
PLCG2, MUC21, MST1R, PRPF18, RADIL, FREM2, MON1A, ZNF532, COL11A2, FDPS, ESRRG, ROR1, RHOU, NOTCH4, ASH1L, DZIP1, EPHB2, COL23A1, TET2, CHSY3, KAZN, SPON1, SORCS2, TNXB, SEMA3F,
ATRNL1, CCDC91, SCN3A, HLA-DPB2, CLSTN2, DNAJC13, VAMP3, MACROD2, RNF5, FBXL13, AGPAT1, HPSE2, MPP2, SORCS1, BCL9, POU5F1, LDLRAD4, TBC1D1, TCF19, AGER, TAGAP, ANKS1A, GPC6, KAT6B, MB21D2,
TAP2, CLUL1, GNG2, ARHGAP19, VSTM4, CHD9, RAB6B, SLCO1B3, ZNF311, CSMD1, TEX41, NAALADL2, CD36, BRINP3, SULF2, MTMR3, QPCT, CFB, NPAS3, GDPD4, CCDC85A, HLA-DRA, FHIT, CSF2RB, MARCHF11,
SRPK1, COL19A1, SLC14A2, TUBD1, HLA-DQA2, MIPEP, FERMT1, PDE8A, TEK, HLA-C, PLPPR5, SPOCK1, NOS2, NPSR1, DNAH11, COL25A1, CNTNAP5, GRM5, SCUBE3, ITGB6, AGBL4, MINDY3, GRIN3A, RAB12, PPP2R2B,
HLA-DQB2, MYO5B, WDR46, IMMP2L, SIDT1, SLC1A2, SGCZ, DIP2B

Gene list: inflammation of the large intestine
Link: http://jjwanglab.org/gwasdb/gwasdb2/gwasdb2/go_trait/HP:0002037
